Gene set: skeletal muscle organ development
Species: Homo sapiens
Database: Harmonizome dataset GO Biological Process Annotations 2023
Description: The progression of a skeletal muscle organ over time from its initial formation to its mature state. A skeletal muscle organ includes the skeletal muscle tissue and its associated connective tissue. (Gene Ontology, GO_0060538)
Link: http://amigo.geneontology.org/amigo/term/GO_0060538
Set type: biological process
Association: gene-biological process associations from curated gene annotations
Measurement: association by literature curation

Genes (36):
BASP1, CAV1, CFLAR, CSRP3, DES, DISP1, DMD, FOXL2, FXR1, IGSF8, LARGE1, LOC101929726, MEF2C, MSC, MYF5, MYF6, MYH7B, MYL11, MYL6, MYL6B, MYOD1, MYOG, MYOZ1, MYOZ2, POPDC1,
POPDC2, POPDC3, SIX1, SIX4, STRA6, SVIL, TAFAZZIN, TCF21, VRK3, WT1, ZBTB18
